Organism: Mus musculus
Source: MSigDB 2026.2.Mm, Mammalian Phenotype Ontology

Members (5):
Col2a1, Fgf9, Gli3, Hoxa11, Pkdcc

Gene list: MP_INCREASED_DIAMETER_OF_RADIUS
increased width of the cross-sectional distance that extends from one lateral edge of the radius, through its center and to the opposite lateral edge
Exact source: MP:0008161
